Organism: Mus musculus
Source: MSigDB 2026.2.Mm, GO molecular function

Members (355):
Cdhr3, Nphs1, Cdh15, Pcdh15, Nrxn1, Igf2, Nectin4, Cnga3, Cd9, Hmcn1, Fbln1, Lrp12, Cttn, Mypn, Cdh23, Cdh7, Itgav, Psen1, Itgbl1, S1pr3, Kirrel3, Spp1, Nlgn4l, Cd47, Cdh11,
Ptprb, Cntn5, Ppia, Izumo1, Fgg, Ninj1, Kdr, Ctnna2, Cntn6, Lilrb4a, Myh9, Syk, Nrxn2, Caml, Ptpn6, Selp, Sdcbp, Cdhr1, Itgb6, Pcdh19, Obscn, Ptpn2, Cldn7, Ptprf, Cxcl12,
Dsg2, Nrg1, Neo1, Bmpr2, Tjp1, Thy1, Ntng1, Pkp2, Tcam1, Gpnmb, Nexn, Itgb2, Tgfbi, Itgax, Pkp3, Tjp2, Ptprz1, Lrrc4c, Cd209a, Itgb1bp1, Pcdha9, Mmrn1, Cadm1, Dst, Pcdh12,
Npnt, F11r, Olfm4, Ndrg1, Mmp24, Cd40lg, Esam, Nos2, Ptprj, Itga1, Fermt2, Icam5, Tnr, Utrn, Cd200, Afdn, Rtn4, Comp, Tln2, P4hb, Clstn3, Adam8, Trpc4, Pcdha7, Pcdhga4,
Pcdhb11, Msn, Nfasc, Itgam, Ccn4, Gfra1, Adam26a, Itgb3, Dscaml1, Pkp1, Cpe, Nlgn1, Itga3, Bsg, Fap, Actn1, Ptprh, Nectin2, Pcdh8, Ezr, Pcdh20, Ccn3, Cd177, Sirpa, Ank3,
Anxa7, Dab2, Cd200r1, Esm1, Cd209c, Fermt1, Cdh9, Pvr, Cd151, Adam9, Cdh18, Cdhr18, Vsig10l2, Col3a1, Svep1, Cdh5, Emb, Pcdhb8, Postn, Cx3cl1, Kirrel2, Tln1, Lamb1, Ptpn11, Cldn3,
Mfge8, Fga, Ctnnd1, Col4a3, Itgb1bp2, Mip, Ccn1, Cntn2, Thbs4, Jaml, Nlgn3, Pcdh10, Pcdh17, Cd209b, Cdh19, Emilin1, Cdh6, Cd2ap, Fgb, Adgrl3, Pcdha10, Bcam, Cd81, Pcdhb10, Nlgn2,
Arvcf, Cd200l1, Nisch, Itgad, Cd209e, Cdh3, Nos3, Adgrl1, Ptprm, Fgfr1, Cdh12, Pcdh9, Ppp1ca, Icam4, Fxyd5, Cdhr2, Cdh22, Cldn6, Thbs1, Dag1, Ccn5, Prom1, Igsf9, Gsk3b, Lamb2,
Timp2, Shtn1, Adam15, Vtn, Clstn1, Sell, Adam17, Pdia4, Pcdhb9, Itga4, Ibsp, Prtg, Il1b, Dmd, Emp2, Ptk2, Lrrc4b, Fgf1, Adam18, Lyn, Tspan4, Plxnb3, Itgb7, Cd209d, Slc6a4,
Hmgb1, Tbc1d2, Lama5, Ccn2, Ilk, Icam2, Pirb, Tnc, Akap5, Ptn, Cdh4, Ctnnb1, Tenm2, Pcdh18, Lypd10, Cdk5r1, Casr, Dchs1, Tmigd1, Jup, Grin2b, Clstn2, Src, App, Cldn19,
Cxadr, Itgb5, Epcam, Vwf, Angptl3, Fbn1, Igf1, Itgb2l, Plaur, Tnn, Pxn, Ctnna1, Lcp1, Cdh8, Pcdhb14, Cdh24, Pkp4, Cdhr4, Pcdh11x, Ctnna3, Ctnnal1, P2rx4, Gldn, Ptprt, Icam1,
Mmp14, Frmd5, Rpsa, Kirrel1, Cdh26, Itgb1, Itga6, Cntn1, Lrrc4, Cd1d1, Anp32a, Itga2b, Itgb8, Slc14a2, Nectin3, Cdh17, Cdhr5, Cd200l2, Nptn, Prkca, Itga10, Plpp3, Cldn9, Jam3, Itga7,
Itga5, Tjp3, Col16a1, Cdh10, Ninj2, Cib2, Ctnnd2, Rdx, Cd46, Pcdha4, Glycam1, Fermt3, Vcam1, Adam25, Ccn6, Dscam, Egfr, Pcdhb6, Ptpro, Itga9, Numb, Calr, Fbln5, Itga2, Pcdhb18,
Myot, Cdh2, Grin2a, Cdhr17, Acvr1, Cdh20, L1cam, Itgal, Isg15, Cdh16, S1pr2, Madcam1, Sema7a, Gfap, Adam24, Nectin1, Lypd11, Cd226, Itgb4, Tspan8, Lgals8, Nrcam, Cdh1, Fgf2, Jam2,
Fn1, Itga11, Cdh13, Nf2, Ptprd

Gene list: GOMF_CELL_ADHESION_MOLECULE_BINDING
cell adhesion molecule binding
Exact source: GO:0050839
